CD14+CD16+ monocyte, Peripheral blood
Homo sapiens, CellMarker 2.0

Cell Ontology: CL:0002397
Papers: dropClust: efficient clustering of ultra-large scRNA-seq data. Nucleic acids research 2018 (PMID 29361178)
Tissue: Peripheral blood
Condition: normal

Marker genes (4):
- CD14 (CD14 molecule): single-cell sequencing (PMID 29361178)
- CD68 (CD68 molecule): single-cell sequencing (PMID 29361178)
- FCGR3A (Fc gamma receptor IIIa): reported as CD16; single-cell sequencing (PMID 29361178)
- S100A12 (S100 calcium binding protein A12): single-cell sequencing (PMID 29361178)
